persistent Mullerian duct syndrome
Homo sapiens, Alliance of Genome Resources disease annotations

A pseudohermaphroditism that is characterized by the persistence of Mullerian duct derivatives (i.e. uterus, cervix, fallopian tubes and upper two thirds of vagina) in a phenotypically and karyotypically male.

Identifier: DOID:0050791
Synonyms: AMHR2-related condition; FEMALE GENITAL DUCTS IN OTHERWISE NORMAL MALE; hernia uteri inguinale; Persistent M?llerian Duct Syndrome; persistent Muellerian duct syndrome; persistent mullerian duct syndrome, types 1 and 2
Parent terms: is a reproductive system disease; is a syndrome; is a pseudohermaphroditism; is a 46, XY Disorders of Sex Development
Evidence codes: IAGP association of genotype and phenotype; IEA electronic annotation

Associated genes (2):
- AMH (anti-Mullerian hormone): implicated, IAGP
- AMHR2 (anti-Mullerian hormone receptor type 2): implicated, IAGP | implicated via orthology, IEA based on Amhr2 (Mmu)
